ZNF398 (zinc finger protein 398)
Homo sapiens, ChEA3 tissue library, brain

Content: genes co-expressed with the factor in samples of this tissue

Co-expressed genes (300):
RP11-11C20.1, AC004066.2, RP13-1056D16.2, DUSP13B, RP11-544M22.13, ABCD4, LA16C-17H1.3, FNDC9, SLC10A5, IP6K2, CDH12, HPS4, ZNF836, GARIN5A, RP11-481H12.1, RP11-17M15.2, KANSL3, USP17L15, RP11-12A20.12, RP11-12A20.11, RASAL2, RRM2P4, OR7E115P, GRIA1, NHP2P1,
TBC1D15, AC073264.6, CEP170, HERC1, RP11-122C5.2, FAM90A1, SMG1P3, LY6G5C, KDM4A, RP11-752P2.2, BIRC6, TRIO, SACS, AGO1, GRIN2B, RASGRF2, LRRC7, RP11-564P9.1, USP9X, OGFOD3, NBEA, PDZRN4, MDN1, SH3RF1, SIGLEC31P,
NF1P11, RP11-355B11.1, RBFOX2, TTN, CST8, DGKI, AKT3, CPLANE1, MTMR7, TNKS2, VPS13D, DYNC1H1, TULP4, PHOX2A, HECTD1, RP11-407P18.1, LRP1B, TNIK, PLXNA4, TRMO, EPHA6, PARD6A, RP11-75A9.3, CDKL3, PCM1,
NETO1, FP325317.1, ARHGEF12, TMEM132B, SYNDIG1, RTN4IP1, HYDIN2, OPA1, SMG1P1, EPHA5, DPPA3P2, SNX19, DHPS, CACNA2D1, ADD2, PLCG2, LSM10, PLPPR5, ADGRB3, CSRNP3, PCNX1, PCLO, UNC79, RPS6KA3, DPY19L2P1,
PRSS37, ERBB4, WDFY3, SSX7, FAT3, IGLL1, FRY, CSDE1, CCSER1, VPS13C, SORCS3, PRF1, ZNF483, MTUS2, RANBP2, RGPD6, ANK2, MAP2, BICRAL, RP11-598O8.1, CRACD, RLIM, RP11-210N13.1, ALMS1, ROBO2,
RYR2, GXYLT1P3, GRM7, RBSN, RIMBP3, NECTIN4-AS1, KIDINS220, C4orf50, CSMD3, XPR1, BTBD8, BLTP1, VPS8, ADGRL3, MACF1, DDX6, RNF157, ERC2, NR2C2, GRIA2, CACNA1E, SMG1, TAOK1, CSMD2, RP11-690I21.1,
MYCBP2, MAGI2, FAM169A, MED13, CSMD1, CTD-2146O16.1, RP11-520B13.8, DGKH, TCF21, NTRK3, BLOC1S6, LRRK1, NSD1, TET3, MDGA2, L1TD1, SPTBN1, FRAT1, PDE4DIP, FEM1B, DOP1A, KALRN, MYO5A, NEXMIF, FAM241A,
SYNE1, SLC8A1, C11orf98P1, STRIP1, UBR5, ARHGAP21, ST6GAL1, ANKRD17, UHRF2P1, NLRP5, GUCY1A2, UBR4, OSBPL8, TRIP12, RP11-475I24.9, HUWE1, KATNAL1, AC096949.1, DAPK1, PTPRS, DST, ZNF460, ZBTB41, AC005237.2, SGCA,
DCAF4L2, SATB2, SRPK1, MAPK8, TANC2, RARRES2P4, CHD6, HERC2P9, RP3-403A15.5, AF146191.1, BRAF, RIF1, ZDBF2, AKAP11, INPP4A, DCLK1, MGA, KIF1B, HOXA6, UNC80, SHC3, NSD3, HEATR1, DMXL2, AP000769.1,
KCNH5, NKX1-2, RP11-10G15.4, TRPS1, ZMYM2, SMCHD1, PCDHB12, RBM12, TMCC1, JMJD1C, SCN1A, SMARCA2, TRPC5, DNMT3B, ZNF148, RP11-419M24.1, BLTP2, NRSN1, ARHGAP20, ELMO2, USP17L11, SBF1P1, TMEM184C, GLULP6, ROBO1,
NF1, SPRED1, DOCK4, CHL1, PCDHB8, OTOGL, CNR1, ZZEF1, AIMP1, ANKRD13C-DT, ANK3, TAOK3, NRXN1, SPG11, APC, HECW2, DNM1P51, ATP9B, USP32, YLPM1, LCA5, ERCC6, PANK3, STXBP5L, MON2,
USP17L7, PEG3, HIVEP2, SMG1P5, LRP6, SETD7, RPAP2, FUT9, LRBA, RP11-447H19.3, CACNA1C, CYB561A3, CTB-127M13.1, ATRNL1, SNX18P8, POU5F1, XKR4, KLHL11, NSFP1, TRHDE, NBAS, AC004692.5, ACACA, NEDD4, HIPK3
